Organism: Homo sapiens
Source: Harmonizome dataset CCLE Cell Line Proteomics
Set type: cell line
Association: gene-cell line associations by differential expression of genes across cell lines
Measurement: protein expression by mass spectrometry

Genes (348):
ARHGEF12, AGPAT2, ERICH1, PHLDA2, SLC38A1, APC2, KIF3A, AP3M2, MAN2C1, EI24, ST3GAL2, TJP3, CERS2, TFPI2, CISD1, PDPR, ALB, GSTM2, NDUFAF1, AP3M1, TRIM13, NDUFB8, WDR53, CALD1, HARS2,
S100A2, DHRS7B, EPN2, GHITM, KRT81, GNG7, AIF1L, ANXA6, TICAM1, RIPK1, GET4, MGAM, WASF1, MDH1, FAM111B, CENPN, DSCC1, DHX30, KPNA1, C2orf68, CABIN1, INTS15, DPM3, KRT8, BTBD2,
XIAP, CMTR2, GIGYF2, PACSIN2, NBR1, SDCBP2, RPS27A, PLAAT3, CCDC134, COG1, MAP3K4, SIAH2, CCDC167, MARCHF6, TIMP3, HS2ST1, NOA1, CTNNBIP1, MEF2A, FER1L4, VPS41, NEDD4L, YTHDC2, RPL36AL, PAK2,
UBA3, PPP2R5C, MBNL1, PLPP1, NFIC, MYOF, AMFR, DHX32, SMDT1, GART, SLC52A1, AP2B1, MLYCD, FOLR1, ZNF703, RNGTT, MAGEC2, GTF2IRD1, PLOD2, SPPL2A, RAB7A, FAF2, USP34, L3HYPDH, MTCH2,
ACAT1, NFATC3, TMEM168, GTF2A2, GNAO1, SNX7, MGAT1, MAGED1, RETREG3, SNX9, DNAJB11, IL6ST, PDK1, PTGES, SRD5A3, EVI2B, ASXL1, BAX, NDUFAF6, TMEM245, PHYKPL, DDX42, PON2, PPP3CB, GOLGA2,
PRKRIP1, ARIH2, SYNJ2BP, TAF3, CES1, ACOT4, FNDC3A, PURA, TRIM22, BAIAP2, SEMA7A, ATP5F1C, MGAT4B, LTBP1, MFF, CDKN1A, SLC12A9, VPS13B, STXBP2, CTPS1, MON2, POGLUT2, VDAC2, SNIP1, TTC27,
ANXA2, RAP1B, PRG2, HNRNPH1, DNAJC16, PHKA2, ERICH5, CLDND1, ADPRH, C19orf12, MRPL22, NUP98, ANKRD49, CAV2, DCAF7, LAMTOR2, KCMF1, EIF3D, TOR1AIP2, SHMT2, ALG5, CHN1, CDK7, SERPINB5, DDX10,
ILK, BORCS8, WLS, POLR1C, TXNL1, DARS1, JCAD, GPAA1, DHRS7, MMGT1, EPHB4, ERGIC2, WWC2, DBNL, ZNF428, CHCHD3, ATP1B1, REXO4, PEX14, CCDC124, WIPF2, NDUFB7, CPLX2, CHST14, PHF20,
PPP1R10, COPG1, HM13, BTBD1, CRYBG2, DGUOK, HBE1, DDHD1, ACTL8, APOBR, GSDMD, IST1, DYNC1LI1, ARL6IP6, MED12, SMG5, ATP2A2, GALNT6, KMT5A, NRGN, SGPL1, WFS1, DHX37, C12orf57, MARK3,
SYS1, AASS, CD276, ETFA, RSBN1L, STAM, URB2, ZC2HC1A, STMN3, PTPMT1, EIF4A2, LPCAT3, GOT1, LGALS9C, RBM26, NPNT, NOC4L, IGF1R, SDC4, RNF135, KDM6A, CCNH, SETD5, DDX49, TOM1L2,
NOL10, GBE1, CDC5L, EIF4E2, ERP44, FBXL19, CTNNB1, PSD3, MRPS28, PLEKHG3, CREG1, COPB1, ATP11B, CYFIP2, LMO7, XRN2, SPAG1, STUB1, UBTF, RTCB, GXYLT1, UMPS, UBE2E2, DGCR8, PITX3,
DNAJC8, ZNF446, H2BC11, PALD1, ZFTRAF1, ATP13A1, SCARB2, PLXNA1, COBLL1, SRBD1, VPS26A, NHSL3, IFRD1, RHOC, POLR3C, HNRNPC, LIN7A, GOLGA5, MORC2, PCYT2, EPPK1, SPPL2B, CHMP1B, LIMCH1, ITIH3,
PTRH1, PHLDA3, LLGL1, AMACR, CIT, RAP1A, DNAJB2, FAM193B, HOMER2, OFD1, CUX1, NOP58, ACVR1, PFDN1, CCL13, XPO6, NPM3, RUBCN, NHLRC3, HECTD3, CPE, ZC3H10, RAB24, MRPL11, POLR1G,
PAPSS1, POLR2J, TMEM87B, DAG1, CCDC57, CLPB, TMEM177, RAB2A, GGACT, NLRP2, ITGA1, KRT72, YAP1, DNAJA1, PLEC, CTNND2, KHSRP, SMARCD3, TBC1D1, MYH2, IFIT1, NDUFB9, RAB22A

Gene set: MONOMAC6_HAEMATOPOIETIC_AND_LYMPHOID_TISSUE
Acute Monoblastic/Monocytic Leukemia cell line (Cancer Cell Line Encyclopedia)
Link: https://depmap.org/portal/cell_line/MONOMAC6_HAEMATOPOIETIC_AND_LYMPHOID_TISSUE
